BHLHA9 (basic helix-loop-helix family member a9)
Homo sapiens, ChEA3 tissue library, endocrine glands

Content: genes co-expressed with the factor in samples of this tissue

Co-expressed genes (300):
GS1-388B5.4, RP11-445P17.6, RPS17P11, RP11-294J22.5, CTC-281M20.3, RP11-497J7.2, RP3-389A20.2, MTND6P33, RP11-356O22.4, RP11-404J24.1, ZNF123P, GPR119, RP11-126O22.8, FABP9, CTD-2564P9.3, LUZP4P1, KRT19P3, PRKACG, RP11-288D15.1, RP11-472G23.3, RABEPKP1, RP11-361A23.2, RP11-134G8.2, SLC25A15P2, RP11-699A7.1,
KCNK18, CNGA2, CTD-3074O7.7, RP11-603B13.1, REXO1L3P, OR5M12P, RP11-155G15.3, RP1-203C2.4, IFNWP15, OR4D1, MTHFD2P3, RP11-216N14.10, IGHV3OR16-11, RP11-498D10.8, RP11-12D5.4, RP11-60E8.3, RP11-48B3.2, OR2AP1, FTHL18P, GARIN3, AC006326.3, RP11-167P22.5, RP11-294L11.1, SLC16A14P1, KLF2P3,
TEKTL1, RP11-358N4.6, RP11-571I18.2, RP11-645C24.6, NIFKP1, OR2G6, CXorf66, MKRN6P, RP11-803A13.1, RP1-144F13.4, RP11-126O22.3, VDAC1P7, RP11-304C12.4, ANKRD36P1, ABHD17AP8, RP11-227H4.1, FAM166AP9, RP11-169E6.3, ABC9-43961700F1.1, CTB-147N14.7, FXYD6P3, OPN1MW2, OR6C64P, RP11-143E21.1, RP11-432M8.15,
RP11-646E18.3, TPRX1P1, RP11-419N10.6, ARL2BPP6, RP4-639J15.2, OR4A3P, FAM197Y1P, OR5M9, IGLVIV-66-1, RP3-393B19.1, MTND1P31, RP11-493E3.2, DUTP5, IQCF6, RP11-304C16.2, VN1R68P, KRT16P5, H2BW1, CTC-311G1.2, OR6C71P, OR4C3, RP11-32B5.5, AC104698.2, OR56A5, RP11-113D6.9,
TAAR5, MOCS1P1, RP11-51I5.1, MTCO1P49, OR4D2, RP11-572C15.3, XXBAC-BPG637J10.3, RP3-450M14.1, BRD9P1, RP11-390C19.1, AK6P1, ZDHHC20P3, OR51A6P, RP11-274E7.1, OR8J3, RP1-53C18.3, TSPY7P, OR4C48P, OR4C2P, SIGLEC21P, RPL31P54, REREP1Y, OPN1LW, RP11-101E19.7, CDY1,
MTND4P20, OR8U1, OR6C70, RARRES2P9, AC090625.1, KRTAP24-1, AC110754.3, OR4N5, RNF138P2, RP11-419M24.2, OR4K17, UBTFL2, AC009237.4, CTD-2579N5.4, KRTAP25-1, RP11-1379J22.7, LYZL6, AC007064.22, UGT2B29P, OR5D15P, RP11-121C1.1, FAM231C, OR5H1, RP11-684B2.5, OR52J2P,
OR5K3, OR2T29, HLFP1, C2orf69P4, LYZL4, NXT1P1, OR2E1P, RP11-775A1.2, RP11-321L2.3, RP4-560B9.5, MTCL1P1, RP11-641A6.8, RP4-775D17.1, OR7C2, OR6C65, KRT8P27, RP11-241I20.4, RP11-707M1.9, RP11-591L14.2, CLDN25, CTC-394G3.1, C10orf120, KRTAP5-14P, CTD-2593A12.2, RP11-449I17.9,
DUX4L32, RP11-857B24.3, PTCD2P1, OR7A1P, TRIM49C, RP11-688D15.2, CTD-2545G14.2, OR6P1, RP5-1193P9.2, AP003385.2, TRIM53CP, GH2, RP11-812E19.10, GAGE12B, AP006288.1, RPL12P22, OR5H7P, SCGB1D1, AC125238.3, SCP2D1, OR6N2, UBTFL7, TMIGD1, RP11-40H19.1, RP11-118N24.2,
RPSAP34, RP11-1033H12.3, OR10D5P, TSPY13P, RP11-45J1.1, RP11-347C12.9, RP11-307O1.1, RP11-62C3.10, NANOGNBP1, OR5D13, RP11-642E20.2, RP11-429P7.1, MTCYBP5, IMP3P1, OR51C1, CTD-2151A2.2, RP11-109P14.2, OR5M5P, GLYATL3, MEP1AP4, RP11-529P9.1, CARS1P1, NRBF2P1, DUX4L45, BPIFB6,
TMPOP1, RP11-136G2.1, OR4C9P, KRTAP6-2, RBMY1D, SCGB1D4, ARAFP1, AC092646.1, RP11-228G3.1, NANOGP9, OR7A10, MTATP6P20, RP4-590F24.1, PFN3, OR52J3, RP11-474C8.3, XKRYP7, RP11-69L16.6, MRPL42P2, OR6C68, RP1-151B14.9, RP11-552J9.12, SLC4A1APP2, RP11-446P9.1, CTD-2526L21.3,
OR11G2, AC005255.6, RBMY1B, KRTAP1-1, IFNA14, RP11-175E9.2, CTB-31C7.3, OR51A7, OR2M1P, OR14C36, RP11-554D14.1, RP11-372E1.7, OR2BH1P, TRGVA, UGT2A2, RP11-18O11.1, NDUFB4P4, RP11-576N17.6, RP11-407N17.2, RP11-1324A7.2, FBXO36P1, TPMTP4, MRGPRX1, RP11-510N19.3, RP11-248E9.1,
CTD-2356P16.6, RP11-1113C11.2, RP3-431A14.4, RP11-54O7.10, RP11-589M2.1, SNX3P1X, MTND4LP19, RP11-738O11.12, RP11-501H19.2, AC010731.6, CTD-2335L22.6, GU182351.11, LL22NC03-48A11.14, NDUFA12P1, OR5H4P, PPATP2, RP11-118E9.1, RP11-279O22.1, RP11-539D10.1, RP11-656A10.1, RP11-745K9.2, RP11-813B8.2, TRIM60P10Y, TSPY25P, USP9YP8
